Organism: Homo sapiens
Source: Enrichr library Virus-Host PPI P-HIPSTer 2020
Set type: human proteins that interact, or are predicted to interact, with a virus or viral protein
Resource: http://phipster.org/

Genes (23):
BAG3, BRCA1, CTNNB1, DIAPH1, ESR1, EVL, EZR, FASLG, GRB2, PFAS, SFN, SRC, SRPK2, STAT1, STAT3, VARS1, WASF1, YWHAB, YWHAE, YWHAG, YWHAH, YWHAQ, YWHAZ

Gene set: Lagos bat lyssavirus glycoprotein (gene: G)
